Disease: Congenital hypoplastic anemia
Species: Homo sapiens
Database: DisGeNET, all sources
UMLS: C0949116
Class: Disease or Syndrome

Score 0.3 or more (2):
CAD, UMPS

Score 0.1 to 0.3 (3):
- RPS19 (ribosomal protein S19)
- RMRP (RNA component of mitochondrial RNA processing endoribonuclease)
- LPIN2 (lipin 2)

Score below 0.1, mostly text-mined (3):
- ADA (adenosine deaminase)
- DHODH (dihydroorotate dehydrogenase (quinone))
- RPS19 (ribosomal protein S19)
